microRNA set: response to carbon dioxide (GO:0010037)
Species: Mus musculus
Database: miEAA, GO Annotations indirect mature

microRNAs (14):
- mmu-miR-466m-5p
- mmu-miR-149-5p
- mmu-miR-466b-5p
- mmu-miR-1942
- mmu-miR-466d-5p
- mmu-miR-466i-5p
- mmu-miR-466n-5p
- mmu-miR-466k
- mmu-miR-466c-5p
- mmu-miR-466j
- mmu-miR-466h-5p
- mmu-miR-466o-5p
- mmu-miR-466l-5p
- mmu-miR-669m-5p
